Set: PMC10350208-nihpp-rs3016327v1.pdf-69-STAT1 STAT1
Species: Homo sapiens
Database: Enrichr library Rummagene transcription factors
Study: PMC10350208
Set type: gene sets mined from supplementary tables of open-access papers
Resource: https://rummagene.com/

Genes (17):
OAS3, PLSCR1, GBP3, SPRY2, LAMP3, KLHDC7B, LY6E, SPATS2L, CDKN1A, GBP1, IFIT3, RSAD2, IFI44, IFIT2, GBP2, PFKFB3, OASL
